Phenotype: Elevated CSF L-2-hydroxyglutaric acid concentration
Species: Homo sapiens
Database: Human Phenotype Ontology gene annotations
Description: The concentration of L-2-hydroxyglutaric acid in the cerebrospinal fluid (CSF) is above the upper limit of normal.
Identifier: HP:6000509
Parent terms: is a Abnormal CSF carboxylic acid concentration

Genes with this phenotype in their diseases (1):
- SLC25A1 (solute carrier family 25 member 1): D,L-2-hydroxyglutaric aciduria (OMIM:615182)
